# Mmab

Organism: Mus musculus
Source: miEAA, miRTarBase mature

microRNAs (7):
mmu-miR-764-5p, mmu-miR-3971, mmu-miR-105, mmu-miR-342-3p, mmu-miR-703, mmu-miR-291b-3p, mmu-miR-377-3p
